Disease: lissencephaly
Organism: Caenorhabditis elegans
Source: Alliance of Genome Resources disease annotations
Evidence codes: IEA electronic annotation; IMP mutant phenotype
A congenital nervous system abnormality characterized by the absence of folds in the cerebral cortex and caused_by defective neuronal migration during the 12th to 24th weeks of gestation.
Identifier: DOID:0050453
Synonyms: agyria; broad gyri of cerebrum; ILS; large gyri of cerebrum; lissencephalia; Lissencephalies
Parent terms: is a congenital nervous system abnormality; is a Malformations of Cortical Development, Group II
Child terms with annotated genes: Baraitser-Winter syndrome (4); Miller-Dieker lissencephaly syndrome (2); lissencephaly 9 with complex brainstem malformation (1); leukoencephalopathy with variable cortical brain malformations and/or hydrocephalus (1); lissencephaly 7 with cerebellar hypoplasia (1); lissencephaly 3 (9); microlissencephaly (12); lissencephaly 1 (1); X-linked lissencephaly 1 (1); Cobblestone Lissencephaly (18)

Associated genes (19):
- cdka-1 (Cyclin-dependent kinase 5 activator 1): implicated, IMP PMID:16996038
- tba-8 (Tubulin alpha-8 chain): implicated via orthology, IEA based on TUB1 (Sce), TUB3 (Sce)
- F49D11.10 (WD_REPEATS_REGION domain-containing protein): implicated via orthology, IEA based on NAN1 (Sce)
- dhc-1 (Dynein heavy chain, cytoplasmic): implicated via orthology, IEA based on DYN1 (Sce) | implicated, IMP PMID:16996038
- tba-6 (Tubulin alpha chain): implicated via orthology, IEA based on TUB1 (Sce)
- dgn-2 (Peptidase S72 domain-containing protein): implicated via orthology, IEA based on Dag1 (Mmu)
- mec-12 (Detyrosinated tubulin alpha-3 chain): implicated via orthology, IEA based on TUB1 (Sce), TUB3 (Sce), TUBA1A (Hsa), Tuba1a (Mmu)
- nud-2 (Protein nud-2): implicated, IMP PMID:16996038
- tba-7 (Tubulin alpha chain): implicated via orthology, IEA based on TUB1 (Sce), TUB3 (Sce)
- tba-4 (Tubulin alpha chain): implicated via orthology, IEA based on TUB1 (Sce), TUB3 (Sce), TUBA1A (Hsa), Tuba1a (Mmu)
- zyg-8 (Serine/threonine-protein kinase zyg-8): implicated via orthology, IEA based on DCX (Hsa)
- nud-1 (Nuclear migration protein nudC): implicated, IMP PMID:16996038
- tba-1 (Tubulin alpha chain): implicated via orthology, IEA based on TUB1 (Sce), TUB3 (Sce)
- lis-1 (Lissencephaly-1 homolog): implicated, IMP (n3346) PMID:17376425; IMP (t1550) PMID:15254012; IMP (n3334) PMID:17376425 | implicated via orthology, IEA based on PAC1 (Sce), Pafah1b1 (Mmu); IEA based on PAFAH1B1 (Hsa)
- dgn-1 (Dystroglycan 1): implicated via orthology, IEA based on Dag1 (Mmu), Dg (Dme)
- cdk-5 (Cyclin-dependent-like kinase 5): implicated via orthology, IEA based on PHO85 (Sce) | implicated, IMP PMID:16996038
- tba-2 (Tubulin alpha-2 chain): implicated via orthology, IEA based on TUB1 (Sce), TUB3 (Sce), TUBA1A (Hsa), Tuba1a (Mmu)
- tba-5 (Tubulin alpha chain): implicated via orthology, IEA based on TUB1 (Sce)
- tba-9 (Tubulin alpha chain): implicated via orthology, IEA based on TUB1 (Sce), TUB3 (Sce)

Further genes annotated to more specific terms (25):
W02B3.4 bgnt-1.6 bgnt-1.1 bgnt-1.8 act-5 bgnt-1.7 tag-335 emb-9 bgnt-1.4 act-2 bgnt-1.5 Y22D7AL.11 dph-1 lam-1 act-1 vab-10 lge-1 F47G4.4 F47G4.5 act-4 T07D3.4 bgnt-1.3 bgnt-1.2 T07A5.1 W02B3.7
